Organism: Danio rerio
Source: ZFIN single-gene phenotypes, by affected structure or process
Aspect: biological process

Genes whose perturbation gives this phenotype (1):
- birc5b (baculoviral IAP repeat containing 5b): (disrupted) birc5b<p1aiue> ZDB-PUB-130605-11

Phenotype: sperm aster formation
Formation and organization of an aster composed of microtubule arrays originating from the sperm basal body and extending virtually to the egg periphery. The sperm aster ensures the appropriate positioning of the male and female pronuclei.
Identifier: GO:0035044
Parent terms: is a microtubule cytoskeleton organization; part of single fertilization
